Swi5-Swi2 complex
Canis lupus familiaris, Gene Ontology annotations

A protein complex involved that contains proteins known in Schizosaccharomyces as Swi5 monomers and Swi2, and is involved in mating type switching.

Identifier: GO:0034974
Parent terms: is a nuclear protein-containing complex; part of nuclear chromosome; part of chromatin
Aspect: cellular component
Evidence codes: IEA electronic annotation

Genes annotated directly (1):
- SWI5 (SWI5 homologous recombination repair protein): part of, IEA
